response to dexamethasone
Homo sapiens, miEAA, miRPathDB GO Biological process mature

microRNAs (17):
hsa-miR-155-5p, hsa-miR-21-5p, hsa-miR-125b-5p, hsa-miR-200a-5p, hsa-miR-223-3p, hsa-miR-148a-3p, hsa-miR-153-3p, hsa-miR-182-5p, hsa-miR-16-1-3p, hsa-miR-133a-5p, hsa-miR-574-3p, hsa-miR-125a-5p, hsa-miR-200c-3p, hsa-miR-124-3p, hsa-miR-200b-3p, hsa-miR-144-3p, hsa-miR-146a-5p
